Organism: Homo sapiens
Source: miEAA, miRWalk GO mature

microRNAs (11):
- hsa-miR-124-3p
- hsa-miR-130b-3p
- hsa-miR-155-5p
- hsa-miR-18a-5p
- hsa-miR-19b-3p
- hsa-miR-22-3p
- hsa-miR-26b-5p
- hsa-miR-32-5p
- hsa-miR-335-5p
- hsa-miR-421
- hsa-miR-590-3p

microRNA set: GO0006111 regulation of gluconeogenesis
